Organism: Mus musculus
Source: TFLink, small- and large-scale evidence

Targets (2869):
1110004F10Rik, 1700064H15Rik, 1810024B03Rik, 1810049J17Rik, 2010109A12Rik, 2410002F23Rik, 2700049A03Rik, 3110082J24Rik, 4930408O17Rik, 4930447C04Rik, 4930524J08Rik, 4930558K02Rik, 4931422A03Rik, 4933406P04Rik, 4933408J17Rik, 4933424G06Rik, 4933430I17Rik, 6330409D20Rik, 6430550D23Rik, 6820408C15Rik, 9030612E09Rik, 9430015G10Rik, 9530068E07Rik, A130057D12Rik, A330017A19Rik,
A530084C06Rik, A830005F24Rik, AA474408, Aaas, Aak1, Aamdc, Aamp, Aar2, Aars1, Abca5, Abcb6, Abcc5, Abcf1, Abcf3, Abhd4, Abitram, Abl1, Abr, Acad10, Acad11, Acad8, Acadsb, Acbd4, Accs, Acin1,
Aco2, Acot1, Acot13, Acot2, Acp2, Acp6, Acsl1, Actb, Actl6a, Actn3, Actr1b, Actr3, Adam15, Adamts3, Adamts7, Adar, Adck1, Add3, Adgrl2, Adgrv1, Adh5, Adprh, Adprs, Adra2b, Adrm1,
Adsl, Aebp2, Aen, Afdn, Afg1l, Afg2a, Agap1, Agap2, Agbl5, Agfg1, Agk, Ago1, Agtpbp1, Ahctf1, Ahcyl1, Ahdc1, Ahnak, Ahsa1, Airim, Ak6, Ak8, Akap1, Akr1a1, Akt1s1, Akt3,
Aldh18a1, Aldh7a1, Aldoa, Alg14, Alg3, Alg9, Alkbh3, Alkbh6, Alkbh7, Alkbh8, Aloxe3, Als2, Alyref, Alyref2, Ambra1, Amdhd2, Amotl2, Amz2, Anapc13, Angel2, Ank, Ankhd1, Ankib1, Ankle2, Ankmy2,
Ankrd13a, Ankrd16, Ankrd34b, Anks1b, Anp32a, Ap1ar, Ap1s1, Ap2a1, Ap2b1, Ap2s1, Ap3b1, Ap3d1, Ap3s1, Ap3s2, Ap4b1, Ap4m1, Ap4s1, Ap5b1, Apaf1, Apeh, Apobec1, Apoe, Appl2, Arfgap2, Arfip2,
Arfrp1, Arhgap1, Arhgap21, Arhgap26, Arhgap27, Arhgap35, Arhgef2, Arhgef26, Arid1a, Arid2, Arid3b, Arid4a, Arid4b, Ark2c, Ark2n, Arl1, Arl10, Arl16, Arl2bp, Arl3, Arl4a, Arl4c, Arl6ip4, Arl8a, Armc7,
Arpc5, Arpp19, Arrdc4, Arsg, Arsk, Arv1, Asap1, Asb15, Asb6, Asb7, Ascl4, Asf1b, Asl, Asnsd1, Asphd2, Asxl3, Atad3a, Atat1, Atf7, Atf7ip, Atg12, Atg13, Atg16l2, Atg4b, Atg9a,
Atl1, Atn1, Atp12a, Atp2b1, Atp2c1, Atp5f1b, Atp5f1c, Atp5mc1, Atp5mc2, Atp5mc3, Atp5me, Atp5pb, Atp5pd, Atp5pf, Atp5po, Atp6v0b, Atp6v1d, Atp6v1g2, Atp8b2, Atp9a, Atpaf1, Atpsckmt, Atrn, Atrx, Atxn2,
Atxn2l, Atxn7l2, Atxn7l3, AU040320, Aup1, Aurka, Aurkaip1, Auts2, Aven, Axin2, Azi2, Azin1, Azin2, B3galt6, B3gnt5, B430218F22Rik, B4galnt4, B4galt7, Babam1, Bach2, Bad, Bag5, Baiap2, Banf1, Banp,
Barhl1, Barx2, Bbc3, Bbof1, Bbs10, Bbx, BC049762, Bcan, Bcar3, Bcl11a, Bcl2l1, Bcl2l12, Bclaf1, Bcs1l, Bdp1, Becn1, Bend3, Bhlha9, Bicdl1, Birc2, Blcap, Bloc1s1, Bltp3a, Bmf, Bmp6,
Bmp8a, Bms1, Bnc2, Bod1, Bola1, Bola2, Bop1, Bora, Borcs6, Borcs8, Braf, Brap, Brd3, Brd4, Brf2, Brip1, Brix1, Brme1, Brms1l, Brsk1, Bscl2, Btbd10, Btbd3, Btbd7, Btbd8,
Btbd9, Btf3, Btg3, Btrc, Bud23, Bud31, C1qbp, C2, C2cd3, C2cd5, C8g, Ca11, Ca2, Ca7, Cacfd1, Cacna1a, Cacna1c, Cacna1g, Cacna1h, Cacna2d3, Cacng2, Cactin, Cadm2, Calcoco1, Calm1,
Calm2, Calm3, Camk2d, Camkk1, Caml, Camta1, Camta2, Cand1, Capn10, Capn15, Capns1, Caprin1, Caps2, Capza1, Capzb, Card10, Carm1, Cars1, Casp2, Castor2, Casz1, Catsper2, Catspere2, Cbfa2t2, Cbfb,
Cbs, Cbx1, Cbx2, Cbx5, Cby1, Ccdc106, Ccdc116, Ccdc120, Ccdc146, Ccdc148, Ccdc15, Ccdc157, Ccdc163, Ccdc167, Ccdc174, Ccdc18, Ccdc47, Ccdc57, Ccdc59, Ccdc71, Ccdc77, Ccdc88a, Ccdc91, Ccdc92, Ccl25,
Ccna1, Ccna2, Ccnb1, Ccnc, Ccnd3, Ccndbp1, Ccne2, Ccng2, Ccnk, Ccnl2, Ccnt1, Ccnyl1, Ccpg1, Ccser1, Cct5, Cct8, Ccz1, Cd164, Cd44, Cdan1, Cdc123, Cdc14a, Cdc16, Cdc20, Cdc25a,
Cdc25b, Cdc37l1, Cdc40, Cdc42ep3, Cdc42ep4, Cdc45, Cdc6, Cdca3, Cdca4, Cdca5, Cdca7l, Cdca8, Cdh1, Cdh4, Cdiptos, Cdk13, Cdk4, Cdk5, Cdkl3, Cdkn2a, Cdnf, Cdv3, Cdyl, Cdyl2, Cecr2,
Celf1, Cenpu, Cenpv, Cep104, Cep112, Cep128, Cep170, Cep250, Cep290, Cep68, Cep76, Cep83, Cep89, Cep95, Cep97, Cept1, Cers5, Cert1, Cfap119, Cfap184, Cfap298, Cfap36, Cfap57, Cfap61, Cfap69,
Cfap97, Cflar, Cggbp1, Chadl, Chaf1b, Champ1, Chchd4, Chchd5, Chchd7, Chd2, Chd7, Chfr, Chi3l1, Chka, Chmp2a, Chmp3, Chmp4b, Chmp5, Chn2, Chordc1, Chp1, Chrac1, Chrd, Chrna4, Chrna9,
Chst15, Chtop, Cibar1, Cic, Cilk1, Cinp, Cirsr, Cit, Cited2, Ciz1, Clcf1, Clcn4, Cldn7, Clhc1, Clic1, Clk4, Clmp, Cln8, Clpb, Cluh, Cnep1r1, Cnih4, Cnn3, Cnnm3, Cnnm4,
Cnot1, Cnot10, Cnot2, Cnot6, Cnot6l, Cnot7, Cnot9, Cnr1, Cnst, Coa8, Cog6, Coil, Col11a2, Commd3, Copa, Cops3, Cops4, Cops6, Cops7b, Coq3, Coq6, Cotl1, Cox19, Cox20, Cox6a1,
Cox6b2, Cox7c, Cpeb3, Cpne1, Cpne5, Cpsf3, Cpsf4, Cpt2, Cramp1, Crat, Crbn, Crcp, Crebl2, Crebzf, Crem, Cripto, Crk, Crkl, Crlf3, Crppa, Crtc1, Crtc2, Crxos, Crygn, Cryz,
Csnk1a1, Csnk1d, Csnk1g1, Csnk2b, Cspg5, Csrnp2, Cstf1, Cstf3, Ctbp2, Ctcfl, Ctdp1, Ctdsp1, Ctu1, Ctu2, Cul1, Cutc, Cux2, Cwc15, Cwc25, Cxcl16, Cxxc5, Cyb561a3, Cyb5d1, Cyb5d2, Cyb5r1,
Cybc1, Cyp27a1, Cyp39a1, Cyp4f16, Cyren, Cyth1, Cyth2, D3Ertd751e, D430041D05Rik, Dab2ip, Dagla, Dalrd3, Dap3, Dars2, Daxx, Dbf4, Dbil5, Dbndd2, Dbnl, Dbp, Dcaf10, Dcaf11, Dcaf8, Dcdc2a, Dclk2,
Dclre1a, Dclre1b, Dcp1b, Dcps, Dctd, Dctn5, Dctn6, Dcun1d2, Dcun1d4, Dda1, Ddah2, Ddhd1, Ddhd2, Ddost, Ddx10, Ddx17, Ddx23, Ddx31, Ddx39b, Ddx42, Ddx46, Ddx50, Ddx51, Ddx54, Ddx55,
Ddx56, Ddx6, Deaf1, Dennd1a, Denr, Depdc1b, Desi2, Dffa, Dffb, Dgat1, Dhps, Dhrs11, Dhx15, Dhx32, Dhx33, Dhx40, Diablo, Dicer1, Dido1, Dip2a, Disc1, Dleu7, Dll3, Dlx1, Dlx4,
Dmac1, Dmac2l, Dmap1, Dnaaf10, Dnaaf4, Dnaaf6, Dnai7, Dnaja1, Dnajb2, Dnajb4, Dnajb5, Dnajb6, Dnajc11, Dnajc13, Dnajc17, Dnajc24, Dnajc4, Dnajc5, Dnajc7, Dnhd1, Dnm1l, Dnmt3b, Dnpep, Dnttip2, Dock9,
Dohh, Dok2, Dpagt1, Dpf1, Dph1, Dph3, Dpp7, Dpp8, Dpp9, Dram1, Dram2, Drc3, Drg2, Dstyk, Dtnb, Dtwd1, Dtx3, Dus2, Dusp1, Dusp12, Dusp16, Dusp7, Dut, Dux, Dync1i2,
Dync2h1, Dynll2, Dyrk1a, Dyrk1b, Dyrk2, Dzank1, E2f7, Eaf2, Ears2, Ebna1bp2, Ecd, Ece2, Echdc2, Eci1, Ecpas, Eef1a1, Eef1akmt4, Eef1b2, Eef1g, Eeig1, Efcab14, Efcab7, Efnb2, Efr3a, Egln1,
Egr2, Ehmt1, Ehmt2, Eif1, Eif1b, Eif2ak4, Eif2b3, Eif2b4, Eif2s1, Eif3i, Eif4a1, Eif4a2, Eif4e2, Eif4g2, Elapor1, Elf1, Elf2, Elf3, Elmo2, Elmod2, Elob, Eloc, Elovl6, Elp2, Elp5,
Emc6, Emc8, Emc9, Eme2, Emg1, Emp2, Enkur, Eno1, Enoph1, Eny2, Ep300, Ep400, Epc2, Ephb4, Epo, Eps15, Erbb3, Ercc2, Ercc8, Erich1, Ermp1, Erp44, Espn, Esrrb, Etfb,
Etfdh, Ets1, Etv4, Evi5l, Exoc1, Exoc2, Exoc3, Exoc8, Exosc3, Exosc4, Exosc7, Exosc8, Faf1, Fam114a2, Fam120a, Fam120b, Fam149b, Fam161b, Fam187b, Fam216a, Fam217b, Fam222a, Fam227a, Fam227b, Fam234a,
Fam241b, Fam50a, Fam53b, Fam72a, Fam76b, Fam78a, Fam98b, Fam98c, Fan1, Fastk, Fastkd1, Fastkd5, Fau, Fbh1, Fbrsl1, Fbxl12, Fbxl13, Fbxl17, Fbxl19, Fbxl20, Fbxo21, Fbxo24, Fbxo27, Fbxo33, Fbxo48,
Fbxo5, Fbxo7, Fbxo9, Fbxw11, Fbxw2, Fbxw4, Fbxw7, Fbxw8, Fbxw9, Fcf1, Fchsd2, Fcor, Fdps, Fdxacb1, Fem1a, Fen1, Ferry3, Fgd6, Fgf8, Fgfr1, Fgfr3, Fhdc1, Fhl4, Fibcd1, Fibp,
Fkbp15, Fkbp1a, Fkbp4, Fkbp6, Fkrp, Flad1, Flna, Flywch1, Fmnl1, Fndc3a, Fndc3b, Fndc3c1, Foxa3, Foxk1, Foxk2, Foxn4, Foxo1, Foxo4, Foxo6, Foxred1, Fpgs, Fra10ac1, Fry, Ftl1, Fto,
Furin, Fut10, Fut8, G2e3, G3bp2, Gabarap, Gabarapl2, Gabbr1, Gabpa, Gabpb1, Gabpb2, Gad2, Galk2, Galnt10, Galnt17, Galnt4, Gamt, Ganab, Ganc, Gapdh, Gar1, Garem1, Gars1, Gart, Gas2l1,
Gatad2b, Gde1, Gdf9, Gfm2, Gfpt1, Gfus, Gga3, Ggn, Ggps1, Gid8, Gin1, Gins2, Gins3, Gipc2, Gkap1, Glcci1, Gle1, Glis3, Glod4, Glud1, Glul, Glyr1, Gm10300, Gm10306, Gm10382,
Gm10643, Gm10644, Gm10699, Gm10715, Gm10717, Gm10719, Gm10720, Gm10722, Gm10941, Gm10961, Gm11168, Gm17535, Gm20390, Gm20517, Gm21738, Gm21985, Gm21992, Gm26620, Gm26938, Gm27021, Gm27029, Gm28036, Gm28043, Gm28047, Gm29394,
Gm29427, Gm3604, Gm3625, Gm43738, Gm44503, Gm49486, Gm5113, Gm5447, Gm5468, Gm5475, Gm6658, Gm7008, Gm9925, Gm9945, Gm9955, Gmcl1, Gmnn, Gmpr2, Gnao1, Gnas, Gnb1, Gnb2, Gne, Gng12, Gng5,
Gnl3l, Golga5, Golm2, Gosr1, Got1, Gpank1, Gpatch8, Gpbp1l1, Gpd2, Gphn, Gpi1, Gpn1, Gpn2, Gpn3, Gpr135, Gpr137, Gpr160, Gprc5c, Gprin2, Gps1, Gpt2, Grcc10, Grk2, Grk4, Grsf1,
Grtp1, Gsdme, Gsk3b, Gskip, Gspt1, Gstz1, Gtf2e2, Gtf2f1, Gtf2h4, Gtf2h5, Gtf2ird2, Gtf3c3, Gtf3c5, Gtf3c6, Gtpbp2, Gtpbp3, Gtpbp6, Gtsf1, Gucd1, Gulp1, Gys1, H1f3, H2-K1, H2-Q4, H2-T10,
H2-T24, H2ac11, H2ac13, H2ac22, H2ac23, H2ac4, H2ac6, H2ac7, H2ac8, H2az1, H2bc21, H2bc4, H3-3a, H3c1, Hace1, Hadha, Hadhb, Hand1, Harbi1, Haus8, Hcfc1, Hcn4, Hdac4, Hdgf, Hdhd2,
Heatr1, Heatr5a, Hectd1, Helb, Helq, Helz, Hemk1, Herc1, Herc2, Herc3, Hes1, Hexd, Hexim2, Hfm1, Hhat, Hic1, Hid1, Hikeshi, Hint2, Hip1r, Hipk1, Hipk2, Hipk3, Hirip3, Hist1h2ap,
Hlx, Hmbox1, Hmces, Hmg20a, Hmg20b, Hmgb1, Hmgcr, Hmgn2, Hmgxb4, Hmox1, Hnrnpa1, Hnrnpa2b1, Hnrnpa3, Hnrnpd, Hnrnpdl, Hnrnpl, Hnrnpm, Hnrnpr, Hoxa10, Hoxa4, Hoxa7, Hoxd1, Hras, Hs2st1, Hs3st5,
Hscb, Hsp90aa1, Hsp90ab1, Hsp90b1, Hspa14, Hspa5, Hspa9, Hspe1, Hsph1, Htra2, Hunk, Hus1, Hus1b, Huwe1, Hycc2, Ibtk, Icam5, Icmt, Id3, Idh3g, Iffo1, Ifnar2, Ifngr2, Ifrd1, Ifrd2,
Ift140, Ift46, Ift56, Ift88, Iftap, Igdcc4, Igfbp2, Ighmbp2, Iglon5, Ik, Ikbip, Il17d, Il6st, Immt, Impa1, Impa2, Impdh1, Ing2, Ing3, Inhca, Inka2, Ino80, Ino80e, Insr, Ints10,
Ints13, Ints2, Ints4, Ints5, Ints7, Ints8, Ints9, Invs, Ipo4, Ipo8, Ippk, Iqcb1, Iqch, Iqsec3, Irf3, Irx2, Isg20l2, Ism1, Itch, Itgb1bp1, Itgb3bp, Itln1, Itpa, Ivns1abp, Jade1,
Jag1, Jarid2, Jkamp, Jmjd1c, Josd2, Kalrn, Kank4, Kansl1, Kansl3, Kars1, Kat14, Kat6b, Kat7, Katnal1, Kbtbd3, Kbtbd4, Kbtbd6, Kbtbd7, Kcmf1, Kcnj12, Kcnj4, Kcnma1, Kcnmb4, Kcnn2, Kcnq1,
Kctd10, Kctd12, Kctd13, Kctd15, Kctd21, Kctd5, Kdelr1, Kdg4, Kdm1a, Kdm3a, Kdm4d, Kdm7a, Kdm8, Keap1, Khk, Kif13b, Kif16b, Kif24, Kif2c, Kif3c, Kif9, Kin, Kiss1r, Klc4, Klf10,
Klf11, Klf7, Klhdc10, Klhdc2, Klhdc4, Klhdc8b, Klhl18, Klhl32, Kmt2a, Kmt2b, Kmt2d, Kmt5a, Kmt5b, Kmt5c, Knl1, Kntc1, Kpna2, Kpna3, Kpna4, Kras, Krit1, Krr1, Krtcap2, Ksr2, L3hypdh,
L3mbtl3, Lamb2, Lamb3, Lamc2, Lamtor2, Lamtor3, Large1, Large2, Larp6, Lars1, Lars2, Lasp1, Lats1, Lbhd1, Lcmt2, Lcorl, Ldaf1, Ldha, Ldlrad4, Lemd1, Lgalsl, Lias, Lifr, Lin28a, Lin37,
Lin9, Lmbr1l, Lmf2, Lmnb2, Lmtk3, Lmx1a, Lnpep, Lnpk, Lrch3, Lrch4, Lrfn4, Lrig2, Lrp1, Lrp11, Lrp12, Lrp6, Lrp8, Lrrc4, Lrrc46, Lrrc56, Lrrc61, Lrrc74b, Lrrc75a, Lrrc8a, Lrrc8b,
Lrrc8d, Lrrfip2, Lrrk1, Lsg1, Lsm1, Lsm14a, Lsm14b, Lsm5, Lsm7, Ltk, LTO1, Luc7l, Lyar, Lypd1, Lypd6b, Lypla2, Lyrm4, Lysmd1, Lzic, M6pr, Macir, Maco1, Madd, Maea, Maf1,
Magi1, Maip1, Mal, Maml1, Man1a2, Man1c1, Man2c1, Manbal, Map1a, Map1lc3a, Map1lc3b, Map2, Map2k5, Map3k1, Map3k11, Map3k7, Map6d1, Mapda, Mapk14, Mapk1ip1, Mapk1ip1l, Mapk4, Mapk6, Mapk7, Mapk8ip2,
Marchf6, Mark3, Mark4, Mars1, Maskbp3, Mast2, Mast4, Mat2b, Matcap1, Matr3, Mau2, Max, Mbd2, Mbtd1, Mbtps2, Mcee, Mcm4, Mcm6, Mcm7, Mcmbp, Mcph1, Mcrip1, Mcrs1, Mcts2, Mdfic,
Mdga1, Mdh2, Mdm2, Mdm4, Mdn1, Me2, Me3, Med13, Med13l, Med18, Med20, Med27, Med28, Med29, Med30, Med31, Med8, Memo1, Men1, Mettl25, Mettl25b, Mettl27, Mettl6, Mettl8, Mex3a,
Mex3b, Mfap3, Mfap3l, Mfn2, Mfsd11, Mfsd6, Mgat4b, Mgll, Mgme1, Mia2, Mia3, Micos13, Mideas, Mier1, Mier2, Mif4gd, Miga1, Mindy2, Mindy3, Mink1, Misp3, Mitd1, Mkln1, Mkrn1, Mkrn3,
Mks1, Mlec, Mlh1, Mlst8, Mmachc, Mmadhc, Mme, Mmgt2, Mmp14, Mms22l, Mnmip1, Moap1, Mogs, Morc2a, Morc2b, Morc4, Morf4l1, Morf4l2, Morn1, Morn2, Morn5, Mov10, Mpc1, Mpc2, Mpdu1,
Mphosph8, Mphosph9, Mplkip, Mpst, Mpv17, Mpv17l, Mras, Mre11a, Mri1, Mrm1, Mrm3, Mroh8, Mrpl11, Mrpl13, Mrpl2, Mrpl20, Mrpl21, Mrpl24, Mrpl3, Mrpl32, Mrpl34, Mrpl39, Mrpl44, Mrpl45, Mrpl47,
Mrpl48, Mrpl49, Mrpl51, Mrpl52, Mrpl53, Mrps10, Mrps15, Mrps18c, Mrps21, Mrps25, Mrps31, Mrps34, Mrps7, Msh2, Msh3, Msh5, Msl3l2, Msrb2, Mtbp, Mtcl1, Mtdh, Mterf3, Mtf1, Mtf2, Mtfr1,
Mtg1, Mthfsd, Mtmr2, Mtnap1, Mtrf1l, Mturn, Mtx1, Mxi1, Mybl2, Myc, Myl4, Myl6, Myo18a, Myo19, Myo6, Myo9b, Mzt1, N4bp2l1, N4bp2l2, Naa12, Naa30, Naa35, Naa38, Naa60, Nacc1,
Nacc2, Nadk, Nagk, Naglu, Nagpa, Nap1l4, Napepld, Napg, Nat10, Nat9, Ncapd2, Ncbp2, Ncbp2as2, Ncdn, Ncln, Ncoa5, Ncstn, Ndor1, Ndrg1, Ndrg3, Ndrg4, Ndufa11, Ndufa12, Ndufa2, Ndufa5,
Ndufa7, Ndufaf1, Ndufaf8, Ndufb7, Ndufb8, Ndufc1, Ndufs1, Ndufs3, Ndufs7, Ndufs8, Nedd4, Nedd8, Nek7, Nek8, Nelfa, Neu1, Nf2, Nfatc2, Nfatc4, Nfe2l1, Nfe2l2, Nfic, Nfil3, Nfkbib, Nfkbid,
Nfkbil1, Nfkbiz, Nfs1, Nfu1, Nif3l1, Nifk, Nin, Ninj1, Nipa2, Nit1, Nkapd1, Nkiras1, Nkiras2, Nle1, Nlgn2, Nme1, Nme2, Nmnat1, Nog, Nol4, Nol8, Nop14, Nos1ap, Notum, Noxo1,
Npas4, Npc2, Npdc1, Npepps, Npff, Nphp3, Npnt, Npy1r, Nr1h2, Nr1h3, Nr2c1, Nr4a2, Nrep, Nrg2, Nrg3, Nrip1, Nrip3, Nrros, Nsa2, Nsd2, Nsl1, Nsun2, Nt5c, Nthl1, Ntmt1,
Ntrk2, Nuak1, Nucleolin, Nudcd3, Nudt13, Nudt19, Nudt3, Nudt5, Nudt6, Nuf2, Nufip2, Nup133, Nup35, Nup37, Nup62cl, Nusap1, Nutf2, Nvl, Nxf1, Nxpe3, Oaz1, Ociad1, Odad3, Odf2, Odr4,
Ogdh, Ogfod3, Ogt, Ola1, Opa1, Oplah, Orai3, Orc1, Ormdl3, Osbpl1a, Oser1, Otud5, Otud7b, Ovol2, Oxld1, Oxnad1, Oxr1, P2rx3, P3h1, P4ha1, P4ha2, Pa2g4, Pabpc1, Pabpn1, Pacrg,
Paf1, Pafah1b1, Pafah1b3, Pafah2, Pag1, Paics, Paip2, Pak1ip1, Palb2, Pals2, Pank1, Panx1, Papss1, Pard3b, Pard6a, Parg, Park7, Parl, Pask, Pbx3, Pcbp1, Pcbp3, Pcbp4, Pcdh11x, Pcdh15,
Pcgf1, Pcgf2, Pcid2, Pcif1, Pcmt1, Pcnx3, Pcolce2, Pcsk4, Pcsk7, Pcyox1, Pcyt1a, Pcyt2, Pdap1, Pdcd10, Pdcd11, Pdcd2, Pdcd2l, Pdcd5, Pde4dip, Pde5a, Pde6d, Pde7a, Pde8a, Pdgfra, Pdia3,
Pdik1l, Pdk1, Pdk2, Pdlim7, Pdpk1, Pds5a, Pdss1, Pdzd8, Pecam1, Peli1, Pemt, Pet100, Pet117, Pex1, Pex11b, Pex12, Pex13, Pex14, Pex16, Pfdn2, Pfdn4, Pfdn5, Pfdn6, Pfkfb2, Pfn1,
Pgap3, Pgbd5, Pgm3, Phax, Phb1, Phb2, Phc2, Phf12, Phf13, Phf19, Phf20, Phf23, Phf5a, Phf7, Phf8, Phip, Phkg2, Phlda3, Phlpp1, Phospho1, Phtf1, Phtf2, Phyhipl, Pick1, Pierce2,
Piezo2, Pigc, Pigg, Pign, Pigq, Pigyl, Pih1d2, Pik3ap1, Pik3ip1, Pik3r2, Pip4p1, Pip5k1a, Pip5kl1, Pkdcc, Pkp4, Pla2g15, Plag1, Plcb1, Plcb4, Plcg1, Plch1, Plekha1, Plekha2, Plekha4, Plekha7,
Plekhg2, Plekhg5, Plekhh3, Plin2, Plod3, Pltp, Plxdc1, Plxnc1, Pm20d2, Pmepa1, Pml, Pmm2, Pnkd, Pno1, Pnrc1, Pnrc2, Pofut1, Pold2, Pold3, Polh, Polk, Polm, Polr1c, Polr1h, Polr2e,
Polr2i, Polr2j, Polr2l, Polr2m, Polr3b, Polr3c, Polr3g, Pomgnt1, Pomp, Pomt1, Ppara, Ppat, Ppcdc, Ppdpf, Ppfia3, Ppfibp1, Ppie, Ppil3, Ppm1a, Ppm1e, Ppm1g, Ppm1m, Ppp1r11, Ppp1r12a, Ppp1r12b,
Ppp1r15a, Ppp1r18, Ppp1r26, Ppp1r35, Ppp1r7, Ppp1r9a, Ppp1r9b, Ppp2r2b, Ppp2r2d, Ppp2r5a, Ppp2r5c, Ppp3r1, Ppp4r3a, Ppp4r3b, Pprc1, Pqbp1, Pradc1, Praf2, Pramel1, Prdm4, Prdm5, Prdx1, Prdx5, Prdx6, Prex1,
Prima1, Prkacb, Prkar2a, Prkcsh, Prkdc, Prkn, Prmt5, Prmt7, Prodh, Prpf19, Prpf38b, Prr12, Prr14, Prr23a2, Prr36, Prrg4, Prss36, Psenen, Psma1, Psma2, Psma8, Psmb1, Psmb4, Psmb9, Psmc3,
Psmc3ip, Psmd1, Psmd11, Psmd13, Psmd3, Psme2, Psme3, Psme3ip1, Psme4, Psmf1, Psmg3, Psph, Psrc1, Ptcd1, Ptch1, Ptdss2, Ptges2, Ptges3l, Ptgr3, Ptk2, Ptpa, Ptpn13, Ptpn6, Ptrhd1, Pttg1ip,
Pura, Pus10, Pxn, Pygo2, Qdpr, Qki, Qpctl, Qrfpr, Qrfprl, Qtrt1, Rab11a, Rab14, Rab18, Rab1a, Rab29, Rab2b, Rab30, Rab35, Rab3b, Rab3gap2, Rab40b, Rab4a, Rabac1, Rabep1, Rabep2,
Rabgap1, Rabl3, Rad1, Rad17, Rad51, Rad54l, Rad9b, Rae1, Raf1, Rai1, Rai14, Ralbp1, Ralgps2, Ramac, Ramp2, Ranbp10, Ranbp17, Rangap1, Rap2a, Rapgef2, Rars2, Rasa3, Rasal2, Rasal3, Rasgef1b,
Rasgrp2, Rasl11b, Rassf1, Rbbp4, Rbbp5, Rbm12, Rbm14, Rbm15b, Rbm20, Rbm25, Rbm34, Rbm38, Rbm39, Rbm48, Rbm6, Rbm8a, Rbpj, Rbpms2, Rbsn, Rce1, Rchy1, Rcn1, Rcor2, Rdh13, Rdh14,
Rdh5, Rdx, Recql, Recql5, Reep3, Relb, Relch, Rell2, Relt, Repin1, Rer1, Retreg3, Rev1, Rev3l, Rexo2, Rexo4, Rfc2, Rffl, Rfk, Rfx1, Rfx3, Rfx7, Rfxank, Rgl1, Rgl2,
Rgs10, Rhbdd1, Rhbdd3, Rhno1, Rhoa, Rhog, Rhot2, Rhpn2, Ribc1, Ric8a, Ric8b, Rimklb, Rims2, Ring1, Ripk1, Rita1, Rmi2, Rmnd5b, Rnaseh2c, Rnasek, Rnf10, Rnf114, Rnf115, Rnf135, Rnf14,
Rnf145, Rnf170, Rnf181, Rnf185, Rnf19b, Rnf20, Rnf212, Rnf214, Rnf31, Rnf38, Rnf4, Rnf44, Rnf8, Rnft1, Rnft2, Ro60, Rock1, Romo1, Rpain, Rpf1, Rpf2, Rpgrip1l, Rpl10, Rpl10l, Rpl11,
Rpl13a, Rpl15, Rpl18, Rpl21, Rpl22, Rpl22l1, Rpl26, Rpl27, Rpl28, Rpl29, Rpl3, Rpl30, Rpl34, Rpl36a, Rpl4, Rpl5, Rpl6, Rpl7, Rpl9, Rplp0, Rplp2, Rpp21, Rpp25l, Rpp30, Rprd2,
Rps10, Rps16, Rps17, Rps18, Rps19bp1, Rps2, Rps20, Rps27a, Rps6kb1, Rps6kc1, Rps8, Rps9, Rptor, Rrp15, Rrp7a, Rsad1, Rsrc1, Rsrc2, Rsrp1, Rtn4, Rtn4r, Rtn4rl2, Rubcn, Rufy2, Runx1t1,
Rwdd1, Rxra, Sacs, Sall2, Samd15, Samd4, Samd8, Sap30bp, Sart1, Sash1, Sbspon, Scaf1, Scaf4, Scamp5, Sccpdh, Sclt1, Scp2, Scrib, Scrn3, Sdc1, Sdcbp, Sde2, Sdf4, Sdhaf3, Sdhd,
Sec13, Sec61a1, Sec62, Sema4c, Sema4g, Sema5b, Senp1, Senp6, Sephs1, Sephs2, Septin10, Septin11, Serf1, Serinc2, Serpini1, Sertad1, Sertad2, Sesn1, Setd3, Setmar, Sf1, Sf3a3, Sf3b2, Sfi1, Sfmbt1,
Sfpq, Sfswap, Sfxn5, Sgcd, Sgk1, Sgms2, Sgo2, Sgpl1, Sgpp2, Sgtb, Sh3bp5l, Sharpin, Shc1, Shc4, Shisa6, Shld2, Shmt1, Shpk, Shq1, Shroom1, Sidt2, Sigmar1, Sin3a, Sipa1l3, Sirt2,
Sirt3, Six1, Ska3, Skic3, Slain2, Slc10a7, Slc11a2, Slc12a6, Slc15a4, Slc16a11, Slc16a3, Slc16a6, Slc19a2, Slc1a4, Slc20a1, Slc20a2, Slc22a15, Slc25a12, Slc25a25, Slc25a27, Slc25a38, Slc25a39, Slc27a2, Slc27a4, Slc30a1,
Slc35a1, Slc35a4, Slc35b1, Slc35d1, Slc35d3, Slc38a1, Slc38a10, Slc38a12, Slc39a13, Slc39a14, Slc39a3, Slc39a6, Slc3a2, Slc43a1, Slc43a2, Slc47a2, Slc4a1ap, Slc4a2, Slc4a3, Slc52a2, Slc66a3, Slc6a21, Slc6a4, Slc72a1, Slc7a2,
Slc7a3, Slc7a6, Slc9d1, Slco4a1, Slf1, Slirp, Slmap, Sltm, Slx1b, Slx4, Smad7, Smagp, Smarcc2, Smc6, Smchd1, Smg8, Smim10l1, Smim13, Smim30, Smim33, Smim8, Smox, Smpd4, Smpd5, Snap47,
Snhg16, Snph, Snrnp200, Snrnp27, Snrpa, Snrpa1, Snrpb2, Snrpc, Snrpd3, Snx17, Snx18, Snx21, Snx25, Soat1, Son, Sorbs2, Sp1, Sp3, Sp4, Spag16, Spag4, Spag7, Spata1, Spata33, Spata6l,
Spc24, Specc1, Spef1, Sphk1, Sphk2, Spout1, Spred3, Spsb2, Sptbn1, Srcap, Srgap2, Srm, Srp14, Srp19, Srpk2, Srpra, Srr, Srrm4, Srrt, Srsf11, Srsf2, Srsf4, Srsf5, Srsf6, Srsf9,
Ss18l1, Ssbp1, Ssbp2, Ssh2, Ssr4, Ssx2ip, St13, St6gal1, St6galnac6, St7l, St8sia1, St8sia5, Stag2, Stam, Stard5, Stard6, Stard7, Stat6, Stau2, Stim1, Stk25, Stmn1, Stoml2, Ston1, Stradb,
Strbp, Strip2, Strn4, Stx16, Stx18, Stx4a, Stx5a, Styx, Styxl1, Suds3, Sugct, Sugp1, Sulf2, Sult6b1, Sumo1, Supt20, Supt5, Supt6, Supt7l, Surf6, Svil, Swap70, Swt1, Syk, Sympk,
Sync, Syncrip, Sypl1, Syt14, Syt3, Szt2, Tacc3, Taco1, Tada3, Taf10, Taf11, Taf1c, Taf3, Taf4, Taf9, Tango2, Tango6, Taok3, Tarbp2, Tardbp, Tars2, Tatdn2, Tatdn3, Tax1bp1, Tax1bp3,
Tbc1d10b, Tbc1d14, Tbc1d17, Tbc1d19, Tbc1d22a, Tbc1d31, Tbc1d4, Tbc1d7, Tbc1d8b, Tbc1d9, Tbcb, Tbccd1, Tbkbp1, Tbl1x, Tbl1xr1, Tbx3, Tbx6, Tcea1, Tceal8, Tceanc2, Tcf12, Tcf7, Tcta, Tdg, Tdp2,
Tdrd3, Tead2, Teddm2, Tefm, Tenm2, Tenm3, Tent4a, Tepsin, Terf2ip, Tesk1, Tesmin, Tet1, Tex10, Tex14, Tex2, Tfap2c, Tfb2m, Tfe3, Tfeb, Tfip11, Tfrc, Tgfa, Tgfb1, Tgfbrap1, Tgif1,
Tgif2, Thada, Thumpd3, Thyn1, Tia1, Tigd5, Timm10, Timm10b, Timm13, Timm17b, Timm21, Timm23, Timm8b, Tlcd3a, Tle1, Tle3, Tlk1, Tlk2, Tm7sf2, Tm7sf3, Tm9sf2, Tmbim4, Tmbim6, Tmc6, Tmco1,
Tmed2, Tmed8, Tmem101, Tmem106c, Tmem11, Tmem115, Tmem116, Tmem129, Tmem135, Tmem167b, Tmem170b, Tmem186, Tmem201, Tmem203, Tmem217, Tmem223, Tmem229b, Tmem234, Tmem237, Tmem242, Tmem245, Tmem25, Tmem263, Tmem39a, Tmem43,
Tmem44, Tmem59, Tmem63b, Tmem69, Tmem80, Tmem87a, Tmem94, Tmpo, Tmtc3, Tnfaip3, Tnfrsf1a, Tnfrsf9, Tnpo3, Tnrc6c, Tns3, Tob1, Togaram1, Tollip, Tomm22, Tomm70a, Tomt, Tor1aip1, Tor1aip2, Tor2a, Tox2,
Tox4, Tpk1, Tpm3, Tpmt, Tprg1l, Tpt1, Trabd2b, Trak2, Trank1, Trappc14, Trappc2b, Trappc4, Trappc6b, Trdmt1, Treml4, Trim11, Trim37, Trim44, Trim46, Trim7, Triobp, Trip12, Trip4, Trir, Trmo,
Trmt1, Trmt112, Trmt13, Trmt2a, Trmt44, Trmt9b, Trnau1ap, Trp53rka, Trp53rkb, Trp73, Trpm6, Trpm8, Trrap, Tsc2, Tsc22d1, Tsc22d2, Tsfm, Tshz2, Tsku, Tsn, Tsnaxip1, Tspan14, Tspan4, Tsr2, Tsr3,
Tssk6, Tst, Ttc13, Ttc14, Ttc19, Ttc22, Ttc39d, Ttc4, Ttc41, Ttc9, Tti1, Tti2, Ttk, Tubd1, Tubg1, Tubgcp3, Tufm, Tulp4, Tusc2, Tvp23a, Twnk, Txndc16, Txnip, Txnl4a, Txnl4b,
Tyw5, Tzmp1, U2af1, U2af1l4, U2surp, Uap1l1, Uba1, Uba5, Ubald1, Ubash3b, Ubc, Ube2g2, Ube2i, Ube2j2, Ube2q1, Ube2r2, Ube3b, Ubfd1, Ubl5, Ublcp1, Ubox5, Ubqln4, Ubr1, Ubr4, Ubr7,
Ubxn11, Uchl1, Ufd1, Ufsp1, Uggt1, Ugp2, Uhrf1, Ulk2, Unc119, Unc119b, Unc13a, Unc13b, Unc79, Ung, Unk, Unkl, Upp1, Uqcrc2, Uqcrq, Urm1, Uros, Usb1, Usf2, Usp15, Usp21,
Usp3, Usp30, Usp32, Usp35, Usp37, Usp38, Usp4, Usp43, Usp46, Usp5, Uspl1, Utp14b, Utp3, Utp4, Uxs1, Vamp2, Vamp4, Vars1, Vars2, Vav2, Vcf1, Vcpip1, Vdac2, Vegfa, Vezt,
Vgf, Vgll4, Vhl, Vim, Vipas39, Vmac, Vmp1, Vpreb1a, Vps13d, Vps25, Vps28, Vps29, Vps35, Vps37c, Vps45, Vps51, Vps52, Vps72, Vps9d1, Vrk1, Vrk3, Vsig10, Vstm2a, Vti1a, Vwa8,
Wars1, Wasf1, Wbp1, Wbp11, Wbp1l, Wbp2, Wbp4, Wdfy1, Wdpcp, Wdr18, Wdr24, Wdr31, Wdr4, Wdr46, Wdr77, Wdr81, Wdr83, Wdr83os, Wdr93, Wdtc1, Whrn, Wipf2, Wiz, Wnk1, Wnk2,
Wnt5b, Wnt7b, Wnt9a, Wsb1, Wtap, Wwc1, Wwox, Wwp1, Xbp1, Xpc, Xpnpep3, Xpo6, Xpo7, Xrcc3, Xrcc4, Xrra1, Xtbd1, Yars2, Yipf1, Yipf2, Yipf3, Yod1, Yrdc, Ythdc1, Ythdf1,
Ythdf2, Ywhab, Ywhae, Ywhah, Ywhaz, Yy2, Zap70, Zbed4, Zbtb1, Zbtb25, Zbtb37, Zbtb4, Zbtb49, Zbtb6, Zbtb7a, Zbtb7b, Zbtb7c, Zbtb8os, Zc3h10, Zc3h12c, Zc3h3, Zc3h4, Zc3h6, Zc3h7a, Zc3hc1,
Zdhhc12, Zdhhc16, Zdhhc24, Zdhhc3, Zdhhc4, Zdhhc5, Zdhhc6, Zdhhc9, Zeb1, Zer1, Zfand3, Zfand5, Zfas1, Zfhx2, Zfp1006, Zfp101, Zfp11, Zfp12, Zfp120, Zfp13, Zfp143, Zfp146, Zfp184, Zfp207, Zfp219,
Zfp263, Zfp276, Zfp286, Zfp326, Zfp354c, Zfp365, Zfp367, Zfp369, Zfp407, Zfp422, Zfp426, Zfp451, Zfp511, Zfp532, Zfp553, Zfp563, Zfp57, Zfp58, Zfp592, Zfp597, Zfp609, Zfp61, Zfp62, Zfp637, Zfp639,
Zfp644, Zfp646, Zfp664, Zfp668, Zfp68, Zfp689, Zfp707, Zfp748, Zfp768, Zfp770, Zfp771, Zfp777, Zfp788, Zfp799, Zfp830, Zfp866, Zfp871, Zfp94, Zfp988, Zfpl1, Zfpm2, Zfyve1, Zfyve19, Zhx1, Zhx2,
Zkscan6, Zmat3, Zmiz1, Zmiz2, Zmpste24, Zmym2, Zmym4, Zmynd12, Zmynd15, Znhit1, Znhit3, Znrf1, Zranb3, Zrsr2-ps1, Zscan2, Zscan22, Zswim3, Zwint, Zzef1

Transcription factor: Msl1 (male specific lethal 1)
